isolated growth hormone deficiency type IA
Xenopus laevis, Alliance of Genome Resources disease annotations

An isolated growth hormone deficiency characterized by autosomal recessive inheritance of severe dwarfism with onset by 6 months of age and variable development of antibodies to growth hormone following exogenous supplementation that has material basis in null mutations in the GH1 gene on chromosome 17q23.3.

Identifier: DOID:0060873
Synonyms: ATELEIOTIC DWARFISM; IGHD1A; IGHD IA; ILLIG-type growth hormone deficiency; isolated growth hormone deficiency, autosomal recessive; Isolated growth hormone deficiency, type 1b
Parent terms: is a isolated growth hormone deficiency
Evidence codes: IEA electronic annotation

Associated genes (3):
- gh1.S (growth hormone 1 S homeolog): implicated via orthology, IEA based on GH1 (Hsa)
- dna2.S (DNA replication helicase/nuclease 2 S homeolog): implicated via orthology, IEA based on DNA2 (Hsa)
- gh1.L (growth hormone 1 L homeolog): implicated via orthology, IEA based on GH1 (Hsa)
